Organism: Candida tropicalis MYA-3404
Source: Gene Ontology annotations
Aspect: biological process
Evidence codes: IEA electronic annotation

Genes annotated directly: acts upstream of or within, IEA (19):
SLK19, PUT2, STT4, MSS4, MIR1, PUT1, APM4, AFT2, DFI1, CTRG_06117, CDC14, CTRG_03855, CTRG_00706, CTRG_02640, RIM8, SAC1, PUT3, USO5, YVC1

Further genes annotated to more specific terms (6):
AHR1, ASC1, CPH1, GAL10, GPA2, HSL1

GO term: invasive filamentous growth
The growth of colonies in filamentous chains of cells into a substrate.
Identifier: GO:0036267
Synonyms: invasive growth
Parent terms: is a growth of unicellular organism as a thread of attached cells
Child terms with annotated genes: invasive growth in response to glucose limitation (6); invasive growth in response to heat (1)
